# GGCAUUG

Organism: Homo sapiens
Source: miEAA, miRBase Seed family mature

microRNAs (1):
- hsa-miR-1256
